Gene set: HP_NEPHROTIC_RANGE_PROTEINURIA
Species: Homo sapiens
Database: MSigDB 2026.2.Hs, Human Phenotype Ontology
Description: Nephrotic range proteinuria. Severely increased amount of excretion of protein in the urine, defined as 3.5 grams per day or more in adults and 40 mg per meter-squared body surface area per hour in children. [HPO_CONTRIBUTOR:Eurenomics_ewuehl]
Exact source: HP:0012593

Members (6):
SMARCAL1, DDOST, CD81, NOS1AP, OAS2, DGKE
